# CURI complex

Organism: Canis lupus familiaris
Source: Gene Ontology annotations
Aspect: cellular component
Evidence codes: IEA electronic annotation

A protein complex that is involved in the transcription of ribosomal genes. In Saccharomyces this complex consists of Ckb2p, Utp22p, Rrp7p and Ifh1p.

Genes annotated directly (2):
- NOL6 (nucleolar protein 6): part of, IEA
- RRP7 (ribosomal RNA processing 7 homolog): part of, IEA

Identifier: GO:0032545
Parent terms: is a nuclear protein-containing complex
